# Lymphocytes absent

Organism: Homo sapiens
Source: Enrichr library Rare Diseases GeneRIF ARCHS4 Predictions
Set type: genes associated with a disease
Resource: https://www.ncbi.nlm.nih.gov/gene/about-generif

Genes (200):
ABTB1, ADA2, ADAM8, ADCY7, ADGRE2, ADGRE5, AKNA, ALOX5, AOAH, AP5B1, APBB1IP, APOBR, AQP9, ARAP1, ARHGAP25, ARHGAP27, ARHGAP30, ARHGAP4, ARHGAP45, ARHGAP9, ARHGEF1, ARPC1B, ARRB2, BCL3, C5AR1,
CASP4, CCDC88B, CCR1, CD37, CD4, CD48, CD53, CDC42SE1, CFP, CORO1A, COTL1, CSF2RB, CSK, CTSS, CYBA, CYTH1, CYTH4, DEF6, DENND1C, DOCK2, DOCK8, DOK3, DPEP2, EFHD2, EHBP1L1,
EHD1, ELF4, ELL, EVI2B, FERMT3, FGD3, FGR, FMNL1, FPR1, GBP2, GMIP, GNAI2, GPSM3, GRK2, GRK6, HCK, HCLS1, HK3, HLA-A, HLA-B, HLA-C, HLA-E, ICAM3, IKZF1, IL10RA,
IL16, IL17RA, IL4R, IL6R, IRF1, IRF5, IRF9, ISG20, ITGAL, ITGAX, JAK3, JAML, KLF13, LAPTM5, LCP1, LCP2, LGALS9, LILRA6, LILRB1, LILRB2, LILRB3, LITAF, LRCH4, LRRC25, LSP1,
LYN, MAN2B1, MGAT1, MOB3A, MPEG1, MX2, MYD88, MYO1F, MYO1G, MYO9B, NADK, NBEAL2, NCF1, NCF1B, NCF1C, NCF2, NCF4, NCKAP1L, NFAM1, NFKB2, NINJ1, NLRC5, NOD2, OAS2, OGFR,
OSCAR, PARP10, PARVG, PIK3AP1, PIK3CD, PIK3R5, PILRA, PLCB2, PLEKHO2, PPM1M, PPP1R18, PRKCD, PSD4, PSTPIP1, PTAFR, PTK2B, PTPN6, PTPRC, RAC2, RASAL3, RASGRP2, RASSF5, RELB, RELT, RHOG,
RIN3, RNF149, RNF166, RNF19B, RPS6KA1, RUNX3, SASH3, SBNO2, SECTM1, SELPLG, SH3BP1, SHKBP1, SIGLEC9, SIPA1, SIRPB1, SLC15A3, SMAP2, SPI1, SQOR, STAT6, STX11, STXBP2, SUN2, TAGAP, TAP1,
TBXAS1, TCIRG1, TFEB, TGFB1, THEMIS2, TLR2, TLR8, TMC6, TNFAIP2, TNFRSF14, TNFRSF1B, TNIP1, TRAF1, TRIM22, TRIM25, TYK2, TYMP, UNC13D, UNC93B1, VASP, VAV1, VSIR, WAS, WIPF1, ZDHHC18
